# serine transport

Organism: Bos taurus
Source: Gene Ontology annotations
Aspect: biological process
Evidence codes: IBA biological aspect of ancestor

The directed movement of L-serine, 2-amino-3-hydroxypropanoic acid, into, out of or within a cell, or between cells, by means of some agent such as a transporter or pore.

Genes annotated directly (1):
- SLC38A5 (solute carrier family 38 member 5): involved in, IBA

Further genes annotated to more specific terms (5):
- SFXN1 (sideroflexin 1)
- SFXN2 (sideroflexin 2)
- SFXN3 (sideroflexin 3)
- SLC1A4 (solute carrier family 1 member 4)
- SLC38A2 (solute carrier family 38 member 2)

Identifier: GO:0032329
Parent terms: is a neutral amino acid transport; is a carboxylic acid transport; is a nitrogen compound transport
Child terms with annotated genes: L-serine transport (5); serine import across plasma membrane (2); serine import into mitochondrion (3)
